# CTCF liver mm9

Organism: Mus musculus
Source: Enrichr library ENCODE TF ChIP-seq 2015
Set type: target genes near binding peaks of a transcription factor in ChIP experiments
Resource: http://genome.ucsc.edu/ENCODE/downloads.html

Genes (2000):
Arpc3 Bcl2l1 Echdc1 Cog2 Flt3l Ddx18 2700070H01Rik Clec2d Cep162 Parp3 Lrrc42 Fam171b Liat1 Plpp5 Cdh22 Abcd4 Lrrtm3 Haus4 Cdk5r1 2610005L07Rik Cyren Kctd19 Rab32 Atg16l1 Stk24
Slc9a1 Cutc AI506816 Tbx3 Git1 Shcbp1 Slc22a4 Gjb2 Wdr5 Asl Pcdhgb8 1700037C18Rik Agpat2 Tars3 Zbtb33 STXBP3A Arl5b Trpc4ap 1700016L04Rik Pcsk6 Hs1bp3 Nbea Acss2 Irak1 Ptpn7
Daam1 Met Msh3 4632415L05Rik Esco1 Ddx41 Pofut1 Trmu Rai2 Prkag3 Cdc123 Setdb2 1700028I16Rik Fam3c Miso1 Tor2a Plekha2 Fam229a Alyref2 Mir130a Mtnr1a Vta1 AW495222 Vsir Mir148b
Ndrg3 Polr2h Mipep 4930405A21Rik F13b Rdh10 Itga9 Ncbp3 Cul4a Twsg1 Nrm Selenom Sik3 Mtdh Dvl1 Dop1a A630001G21Rik Alkbh2 Rufy4 Glb1 Ssr4 Pcdhac1 Snx18 Naa16 Nat8f1
Gdpd2 Msl3 Saal1 Fhip2b Ptprv Pnp B3galnt1 Prpf18 Marveld2 Catip Perp Srf Rpl10a Naprt Akr1b1 Cds2 Tlr3 Gdi1 Phrf1 Rfx2 Rapgef1 Edar Cdipt Erfe Kctd11
Mpped2 Bace2 Gatad1 Lrrc36 Lap3 Tirap 4930523C07Rik Rhou Ncoa5 Dusp28 Abhd17b Cmtm3 Tbl1x Ccbe1 Mvd Aire Cfap100 Zc3h7a Abtb1 Errfi1 Ttll13 Aars2 Tcf25 Vps37d Arhgap26
Flnb Rusc2 Syt7 Cebpb D5Ertd605e Chd1l Itga10 Ankrd46 Mapk14 Tmem106c Arhgef28 Epn2 Mrpl33 Mpnd Dync1li2 Sema5b Wfdc10 Myo9b Fignl1 Hebp2 Thap11 Mapkapk3 Necap2 Gm15408 Cox11
Tonsl Hbq1a Pabpc4 Cercam Kifap3 Lsm4 Cep85 Tspan1 Hoxc5 Lrrk1 Trappc5 Ndufaf6 Hcn3 Tbc1d4 Exog 2310001K24Rik Snph Mapk3 Ctsa Lpcat3 Prmt2ip Faf2 Far1 Polr3e Ppip5k2
Snx11 Nus1 Pcyox1l Fam228b Rcbtb1 Chrm4 Diaph1 Spock1 Fyttd1 Map3k15 2410004B18Rik C1ql4 Col23a1 Prss50 Gm13031 Esam Nckipsd Pdlim7 Nudt17 Eeig2 Pdrg1 E2f5 Tpr Sesn3 Sap25
Cnppd1 Pxylp1 Polrmt Slc25a22 Nsmce4a Arl4a Asap2 Smim8 Ppp2r2a Cnnm3 Psmc4 Slc25a37 Pcnt B230217C12Rik Tafa2 Mrm1 Camk1d Msl3l2 4833439L19Rik Stag1 Snapin Camta2 Cab39l Xkr4 Flrt3
Atg16l2 Pknox2 Ankrd39 Mreg Eif3f Plekhg2 Ovca2 Pcdhgb5 Stimate Gbe1 Mir99ahg Col6a2 Rnf14 Inava Ndufa12 Pafah2 Mrap Tppp3 Utp6 Kctd18 Gm3336 Dna2 1700056E22Rik Gm15772 Pfdn5
Braf Cib2 Il22ra1 Zfp783 Spice1 Eml4 Hunk Lrrc59 Letmd1 Ddx47 Ints7 Steap1 Megf10 Mapt Rrp1 Mmp17 5031425E22Rik Ak3 Tnfrsf21 Nkd2 Gaa Axin1 Med20 Satb1 Aurkaip1
Cryz Mbd4 Grk4 Copg1 Ccdc138 Pigw CML3 Mir449c Rragb E130018N17Rik Vldlr Ccdc90b Trrap Agfg1 Rnf141 Zfp36 Ro60 Dgcr6 Amigo3 Lix1 Btbd6 Ap4e1 Ddb1 Elac1 Ankrd52 Sec24b
Gfm1 Dbt Rasl2-9 Cox14 Pear1 Naa20 Galnt4 BC037704 Ube2o Rnf122 Pip5k1c Ttll6 Rpusd2 Sema3g Rgs9 Prag1 Fasn Mrpl23 Ube2e3 B9d1 Ccdc83 Fundc1 Atxn3 Vps16 5730507C01Rik
Amz2 Iqgap2 Srd5a3 Commd1 Mir5132 Adcy7 Slc4a8 Ermp1 Eps8l2 P3h4 Tmem65 Gnaz Nabp2 Hsd17b8 Fam124a Adm Ddx20 Pds5b Dctn1 Ptpre Prep Cfap43 Dnlz Bivm Tmem150a
Atg101 Zfta Brwd3 Zfp219 Myo19 Marchf5 Parl Rnf214 Noc3l Dhrs13 Rdh14 Gng8 Map4k5 Srp9 Gtf2h2 Ccdc177 Hoxd3os1 Trim14 4933412E12Rik Haspin Det1 Neu1 Vcf2 Gpr160 AI413582
Tox4 Mir3094 Rab5if B130024G19Rik Cbl Efr3a Paxbp1 Klhl11 Dapk1 Dio3os Zc3h12b Apol7a Snora17 Trio Zfp68 Tmem45b Rasal1 Itga4 Per2 Pbld2 Swsap1 Nck1 Htr3b Piezo1 Ajm1
Gm14379 Ube2ql1 Pcnx1 Gorasp2 Kif23 Ecd Nol11 Dctpp1 Vwce Gys1 Slc26a6 Flii Dcaf10 9430083A17Rik Ttll4 Abcb4 1700110K17Rik Ptprm Insc Hdac10 Gimap8 Rrp9 Zfp2 Fam20a Klhdc7a
Mlh3 Hibadh Bicdl2 3110040N11Rik Jrk Atp8b5 Ccdc122 Nle1 Hipk3 Prrc2b Tchp BC003331 Nxph3 Spns2 1700016H13Rik Lpar3 Mrps26 Rbm45 S100a6 Prss57 Mc5r Ptpru Ttc5 Scaf8 Fbxo3
Stag2 Cfap184 Otos Tedc1 Erlin2 Nrip1 Hpn Chst15 Accs Timm22 Gm2109 Hars2 Zfp280b Anp32b Rabggta D330050G23Rik Aqr Bysl Haus8 Tbc1d25 Kifc1 Pstk Ndufa6 Stoml2 Snx21
Tmem170 Slc37a1 Cfap276 Upk2 Ppm1f Pfkl Kif1b Mylip Marveld3 Sufu Scara5 Med12l Trex1 Rhbdd2 Otud1 Pink1 Nudt1 Cdc73 Dagla Nckap1 Extl3 Runx2 Tdrd12 Cenpi Cimip5
Atp7a Exosc6 Zpr1 Kifc5b Rps3a1 Zfp212 Ap5s1 Alg5 Entpd7 Tbc1d1 Dpy19l1 Api5 Rcc2 Mir718 Zfp677 Rhbdf2 Ercc4 Mbnl3 Dbnl Myl6 Gpr157 Irs1 Mad2l2 Ebf2 Nae1
Qpct Atp6v0d1 Celf5 Nipsnap2 Epb41l4a Tmem82 Hnrnpdl Rpl36 Fam199x Cds1 Dcaf12l1 Vmn2r29 Firre Crisp2 Ccdc6 Ctsh Trp53i11 1700069L16Rik Zfp773 Stk40 C330018D20Rik Nsun6 Mrm2 Tmc7 Tmem44
Atrnl1 C1rl Snai2 Ube2i 4930518P08Rik Alcam Necab1 Aip Dtx4 Cacybp Rpl37 Fmc1 Rpl27 Nme1 Rpl11 B4galt6 Wdfy3 Ezh1 Dph7 Ift122 Pmpcb AI480653 Rtca Or52n4 Vps35l
Slfn10 Wdr38 Vti1a Def6 Echdc2 A330048O09Rik Ndufa3 Zmiz1 Dgkz Ehd1 4931440P22Rik Nhlrc1 Slc50a1 Swap70 Rab13 Shc4 Itga8 Riox2 Snhg11 Adap1 Crebbp Rrs1 B3glct Disp2 Lhfpl7
Slc19a1 Rpp21 Irak2 Fam171a1 C1s1 Chd9 Uimc1 Acot11 Bambi-ps1 Smim13 Dnm1 Aldh7a1 Kptn Ccdc142 Zbtb41 Spata6l Get1 H4c14 Ago1 Zfp882 1700007F19Rik Atmin Fnta Btc Cenps
Adrm1 Dhrs7 Zfc3h1 Mmp14 Rab29 Tgfbr3 Map4 B3gnt3 Ccnb1 Smyd2 Bola3 Kcnj11 Arrdc1 Prkab1 Ly6g5b Zfp786 Cpe Uggt2 Fam161a Rnf34 Dnajc12 Lamc3 Slain2 Sgce Pcgf1
Cdk6 Rdh11 Manea Dut Prdm1 Prss41 Wwox Fgfbp3 Asb6 Coro2b 5530601H04Rik Lama1 Tle3 Sos2 Dapk2 Limk1 Poglut3 Cenatac Atp6v1g2 4933427E11Rik Pcp4 Drc2 Tada2b Brpf3 Gm9920
Trappc3 Zmym2 Antxr1 Abcc5 Dpy19l4 Nrxn2 Man2a2 Bptf Thumpd2 Tsfm Tbc1d2 Matr3 Nek3 Nipal3 Ubxn2a Entpd2 Fchsd2 Rprd1a Psmc3ip Nudt8 Rbm22 Ssna1 Galnt10 Got1l1 Pals2
Cd55 Degs2 Gng2 Prrc2c Prmt3 Dnpep Fam187b Snapc5 Mdm2 Mcm3ap Krt8 Mmaa Dhx34 Ocrl Matn2 1700028E10Rik Tmem242 E230016M11Rik Lmtk2 Fam219a Zpbp Tafa3 Plpp6 Fads1 Npff
Gins4 Abhd11os Fam241b Zfp868 Rps6ka5 Mir187 Foxa3 Fam98a Mtmr6 Pnpla3 Armc5 Gzf1 Rab4b Rpl32 Gm20754 Msrb2 Pwwp3a Cyp24a1 Rnf215 Pgbd1 Peg10 Mcph1 Diras2 Arrb2 Slc60a2-ps2
Ehd2 Mmgt2 2310069G16Rik Sh3kbp1 1700030A11Rik Spag1 Mtres1 Zfp60 Coxfa4l3 Fbxo6 Fpgs Ptp4a2 Usp47 Ipo9 Cgnl1 Or5d35 Pgap6 Coro1c Nup210 Calb2 Tinf2 Paip2 Zcwpw1 St3gal1 Myo1d
Tpd52l1 Rbm15b Ints15 Foxl2 Lrig2 Rpp14 Ifit2 Nudt5 Tlr2 Socs1 Pcsk7 Xrcc5 Cbr3 Mettl5 Scarb1 Ctc1 Mettl25 Zfp639 Mast1 Camk2d Foxd2 Gm10584 Slc44a3 Spg7 Hic1
Prss38 Fam171a2 Amigo2 Arrb1 Dennd2d Crnde Vps4a Pde5a G530011O06Rik App Snx16 Senp5 Lpar1 Otud3 Clcn4 Timcc Sgo1 Tcam1 Frs3 Ascl4 Faf1 C230035I16Rik Tatdn3 Rsad1 Snx24
Scpep1 Stxbp4 Dpp8 Rasl11a Fhip2a Cmtm6 Sct Zfp90 Jak2 Snai1 Zc3h15 Ca2 Ptprr 4930432J09Rik Rps5 Anapc2 Tmem221 Dvl3 Zc3h7b Igsf11 Them6 St6galnac2 Rgcc Lin9 Frg1
Def8 Alpk1 Limd1 Stox1 Dusp12 Lrrc75a Nomo1 Plcb1 Dhx16 Olfml3 Cerk Ints10 Cdk5rap3 Pcdhb3 Serpinb9 AV051173 Shisa2 Disp3 Asf1a Klhl2 Pcdhgb6 Fdxacb1 Pcdhga10 Mrps14 Dip2b
Crocc Gm20604 Ephb1 Elovl7 Crtac1 Slx1b Ubr7 Scnn1g Dennd6b Utp3 Lsm11 Elf4 Ppfibp2 H2ac25 Snhg5 Erc2 Mdp1 Ppl Ephb3 Lrwd1 Tle2 Tspan9 Tmem38b Hexb Itpa
Eps8 Gm18409 Ccna2 Alg10 Bms1 Tmem260 Tmem126a Tnfaip3 Pcdhb17 Ank Capn1 Ino80d Tnr Atox1 Bak1 Hbegf Sh3bp5 Ube3d Arhgdia Irf9 Inpp5e Traf6 Nop14 Gm17762 Dpysl3
St6gal1 Gosr1 Atp5me Dennd10 Kdm1a Nemp2 Syn3 Dnajc11 Mthfd2l Mark4 Gemin4 Myo1b Golgb1 Gas2l1 Zfp764 Clec2h Psg16 Cgref1 Faap100 9530082P21Rik Rnasel Stoml1 Col27a1 Dnai1 Aamdc
Lmo1 Lmcd1 Aldh5a1 Alkbh7 Nox4 Lonrf3 Zfp41 Ndufaf4 Cab39 Sav1 Rfc2 Sema3f Grin2b Ca13 Rpgr Acot9 Ankrd44 Fra10ac1 Mien1 Grhl1 Nme6 Kif13a Foxd2os Brd7 Utp25
Nsfl1c Tab1 Pld2 Mrpl39 Tmbim4 Nob1 Ints1 Uchl3 Gm2762 Sdad1 Med23 Arhgef26 Mchr1 Spns1 Wdr18 Ddx46 Ripor1 Tesk1 Mthfd1l Krt78 Areg Tal2 Zbtb45 Lyrm9 Hoxc10
Dtd1 Cul5 Pcdhgb4 Zfp398 Grk5 Uqcc5 Spart Slc25a38 Lig4 Pcdhga11 Lrrc15 Arl2 Uaca Drc4 Rhoc Adcy2 9330133O14Rik Mir3086 Tmem101 Pthlh H2ax Ccny Snhg16 Carm1 Dhfr
Pts Dkk1 Ccdc126 Avl9 Zfp746 Idh3g Syngr1 Uqcrc1 Iffo1 Celf1 Nat8f4 Sgpl1 Efcc1 Zfp85os S100a1 Klhl24 Ccdc121 Fanca Ppara Nop10 Ryr2 Bmyc Amdhd1 Cnep1r1 Sybu
Clu Kxd1 Mfsd8 Ift38 Cdh4 Polr3a Chrna7 Tekt5 Ythdc2 Pxn Gja4 Ralgapb Scai Limd2 Trib2 Rpl13a Endov 5031434O11Rik Ccdc124 Setd2 Ndufs2 Spag6 Rraga Ggt7 Scrn2
Gc Rin1 Gm11627 Tmed4 Pik3c2b Phldb1 Adprhl1 Unc13d Mir1901 Tent5b Bcl9l Amfr Eef2k Zfp54 Parm1 Fndc3b Man2b2 Entpd6 Zng1 Pcdhgb7 Nceh1 Hsd3b7 Krtcap2 Atp6v1d Comtd1
Rsf1 9330175M20Rik Trim69 Ccdc88c Carinh Xylb C1ra Ppm1h Bdh2 Adgra3 Tfcp2l1 2810021J22Rik 4930465K10Rik Mpc1 Scarb2 Boll Sfxn3 Slc24a4 Fxr2 Sbk2 Nlrx1 1700034H15Rik Slitrk5 Psmd1 Farp1
Egr1 Nrep Atxn7l1 Rnf8 Raet1a Slc13a2 6820431F20Rik Dnajb9 Eif2b4 Pomk Sox11 Gstm6 Elob Rps15 Tgm2 Trim2 Rab2b Zdhhc18 Ppargc1b Il6 Smap2 Sorcs2 Mrps16 Ggct Cfap299
Oxr1 Nol9 Nrarp Tram1 Relt Phf11d Dcaf4 Dnajc22 Stmp1 Tmem191 Adsl Map3k5 Cfap68 Zzz3 Cebpa Zfp64 Wnt9b Sdc1 Qser1 Kdm3b Ap1ar Ybey Csf1 Rtbdn Peg13
1700025N23Rik Cr2 Usp9x Taco1 Pak1 Med4 Kl Atf7ip 1700010I14Rik Sema3d Tigd2 Cyb561a3 Zfp637 1700045H11Rik Greb1l Fuca1 Pkm Cog5 Nsl1 Bcl7c Kansl1 Mme Ildr2 Elmo1 Ackr3
Snord110 1810034E14Rik Ncoa1 Eid2b Taf10 Rufy2 Pold1 Gcn1 Creg2 Psmd6 Zbtb42 Rpl36a Usp27x Tcaf2 Bclaf3 Tmem138 Arl8b Fbxl22 Hoxb5 Mtus2 Thumpd1 Smarcc2 Gpr39 Zfp568 Elavl4
Dnase1l3 Rapgef3 Zfp809 Ttpal Exosc8 Denr Fibin Abca2 Map2k1 Scmh1 Mbd1 Pced1b Cited2 Tex261 Smim1 Usp51 Atxn2l Cideb Tmeff2 Gli2 Chst7 Snrpe Aaas Tmppe Rtn4
Edaradd Zfp282 Suds3 Zcchc4 BC004004 Tgfb1 Gna14 Ctso Adra1b Gpi1 Cfap46 S100a13 Ess2 Ccdc88a Mir762 Cdkn2b Zfp619 Pcid2 Cpne4 Sgcz Cldn1 A230108P19Rik Gm10549 Oxct1 Pcbp2
Appl2 Spata3 Sowahb H13 Barx2 Atp5f1c 0610039K10Rik Ttyh1 Eef2kmt Slc37a2 Tcerg1 1700020M21Rik Gm13283 Lacc1 Gm2011 Got2 Smarcd1 Pfn4 Usp43 Scaf11 Hbq1b Mgat5b Pex7 Trav3-3 Rgs6
Dlg3 Mybl1 Usp2 Kin Meaf6 Mir5122 Coil Hmcn1 Uqcrc2 Ndufc1 Abhd5 Trpm5 Lrrc8c Scrt1 Slc52a3 Pgghg Tbx3os2 Sfn Npc1 Smyd3 Wbscr25 Gm6644 Uqcc2 Gm17801 Rex1bd
Abca14 Sh3glb1 Ift46 Lgr5 Plec Timp2 Ddias Zfp593 Vmn1r20 Tnfrsf11a Slc35f1 Prrg4 Gigyf1 Ceacam2 Mapk1ip1l Ranbp9 Fam220a Rps4l Zfp595 5430405H02Rik Rflnb Taf1c Acot2 Fancl E330013P04Rik
Ghr Usp42 Map3k20 R3hcc1 Usb1 Gstm1 Ext2 Tomm5 Dhtkd1 Eif5b Rprm Cnnm4 Znrf2 Rnf150 Gulp1 Frmd6 Sack1d Unc5b Wdr37 BC026585 Hddc3 Abhd18 Fbxo42 Wdr41 Prdx1
Ctbp1 Spef2 Fbxl7 Tor1b Rbpjl Slc39a13 Slc13a5 Myo5b Pdgfrl Rcc1 Mrpl34 Limk2 D030056L22Rik Gyg1 Rint1 Pdzd9 Aldh16a1 Tmem134 Mir1199 Pafah1b1 Cep120 C1rb Rhot2 Scn3a Cxcr4
Ccdc85a Zfp341 Sik2 Tgfa Ndufb7 Phlpp2 Med15 A730043L09Rik Rab42 Prkch Mob3b Zfp61 Cct7 Ciz1 C130074G19Rik Rasgef1c Fbxl16 5730405O15Rik Csnk2a2 Ythdf2 Wrap53 Rhobtb1 Pgam5 Ikbkg Spin1
Elovl1 Crls1 Eif2s1 Fnbp1 Gtpbp4 Ngdn Tctn3 Rnd3 Fgd6 Rtl9 Wdfy2 Dusp23 Ppp1r9a Gtsf1l Gnptab Cuedc1 Cntnap1 Pih1d1 Fbxo34 Ing5 M6pr Eef1e1 Cemip2 Mrps2 Cbx2
Polm Capn2 2310069B03Rik Rnf139 Tomm22 Slc22a23 Fa2h Fitm2 Il20ra Mxi1 Fuz Cyb5r3 Slc39a8 Zfp638 Lmbrd1 Polr2j Fam3a Stk4 2010204K13Rik Myrf Homer3 Med11 Rad51d Dbil5 Hpdl
Snhg15 Gm10825 Fam149b Vegfc Secisbp2 Tmem220 Ydjc Hcn1 Ankrd6 Pigc Rab3ip Sf3b2 Ahrr Cyp1a1 Brk1 Tmem51os1 Bod1l Arhgap39 Prkaa1 Rbm48 Ahcyl1 Snhg17 Pradc1 Rexo1 Oma1 Snora61
Mc1r Sf3a3 Eogt Tmod4 Bcl2l13 Kctd6 Ylpm1 Sulf2 Ndufv1 Rnf216 Nifk Clpb Snrpd1 Gclc B3galt6 Slc36a1 Ankrd35 Thra Pnisr Tmem14a Cnih1 Palm Mtcl2 Ppp2r5b Adcy5
Abhd14b Fam133b Defb21 Ddx24 Tacc1 Spr Gata6 Ppp2cb Shisal2a Nr1h3 Hook2 Tomm20l Lrp2bp Shroom2 Camk2g Itga2 Osbpl7 Wif1 Ly6k Slc25a45 Scap Mrpl38 Marf1 Tubb2a Wnt1
Mrpl17 Tmem51 Ppa2 Npepl1 Idnk Necab2 Katnbl1 Vamp5 Fam222a Nol7 Zfhx3 Olfml2a C1ql3 Fxn Tprkb Vezt Wdr81 Slc9a4 Pxdc1 Aox3 Cplx2 Slc2a1 Ehd3 Mnd1 Mettl24
Azi2 Dock8 Gda Snhg26 Adck5 Tjp2 Zfp647 Serinc3 Sdk1 Cyp2j9 Yipf6 Asf1b Plekhg1 Sat1 Vamp4 Apbb2 Elovl2 Adamtsl5 Rae1 Rps20 Sdf2l1 Rnf144a Lrrc41 Gnas Bola2
Pou2f1 2200002D01Rik Dnm1l Cers5 Snx33 B230208H11Rik Gnl3l Pard3 Mogs BC017643 Becn1 Atp5mj Tamm41 Atad2b Plxna1 Igfbp7 Prpf40b G0s2 Gltp Pop5 Rps14 Pcdhb8 Ms4a19 Rhot1 Adam17
Nbeal1 Bambi Chsy3 Cdc42bpg Ykt6 Plcb3 Mt3 Fbxo47 Il27ra Spty2d1 Gm13003 Rubcnl Rwdd3 Trp53bp2 Ncald Ccdc110 Rnpepl1 Fmnl3 Alpl Eif3g B4galnt1 Ints14 Iqsec1 Wipf2 Tns3
Apoo Ppard 2310015A10Rik Nhs Ect2l Cyb561 Map3k9 Adora2a Scn8a Mat2a Slco3a1 Sco2 Nppc BC030867 Bacc1 Caprin2 Ror1 Slc30a5 Mrpl11 Rsph6a Pdgfd Akirin1 Osbpl3 Peg12 Sh3gl1
Gin1 N4bp2l2 Rars1 Nacc1 Hif1an Zbtb39 Slc75a1 Gm14169 Ppp1r9b Ttc39c Xtbd1 Prss48 Alox12 4930412C18Rik Gsto2 Rps17 Myh11 Zfp704 Foxred2 AA387883 C1qbp Erich2 Sh3pxd2a Yae1d1 Snx19
Mc3r Ruvbl2 Kat2b Zfp598 Necap1 Gatb Grb14 Naaa Sh3rf1 Pds5a Tmem208 Gpx8 F3 Tfeb Ubxn6 Pik3r5 Ppp1ca Ap5b1 Cpeb3 Wdr70 Gm15910 Ndufab1 Cox15 Tuba1a Tap2
Ndufv2 Cobll1 Atl1 Dusp1 Btf3 Spata33 2410124H12Rik Ctcf Igsf9 Mir1247 Rffl Dtwd2 Kdelr1 Nt5c Hs3st1 Tbc1d9b Fcho2 Sncb Rpl5 Tmx2 Slc5a11 Smpdl3b LHFP F730043M19Rik Nsg2
Sh3glb2 Chmp1a Slc7a7 Atp5mc2 Haus7 2310001H17Rik G630025P09Rik Hectd1 Bscl2 Ppp1r14a Sik1 Chmp1b2 4930473A02Rik Rai1 Dus4l Deaf1 Ndufaf3 Zfp462 Fbxl9 Pir Msantd1 Zcchc9 Sorl1 Plxnc1 Comt
Cdk20 Top3b Zfp319 Adnp Repin1 Decr2 Paip1 Rab10os Psmd11 Gm5126 Gm13286 Slc35b2 Apba2 Hao1 2810403D21Rik Ldah Uxt Pcdhgc3 Cpsf1 Fsd1l Mapk9 Dstyk Rtn4r Defb36 Fbxo7
Ptpn2 Phykpl Rplp0 Klhl15 Cdk17 Cemip Vamp8 Isg20l2 1700051A21Rik Gm4890 Atxn1l Rfc3 Snora44 Nbn Ttc7b Cxcl1 Zc3h14 BC065397 Madcam1 Sfr1 Insyn2b Crbn Snx17 Marchf7 Hoxa5
Casp2 Jup Gcc1 Ciao3 Hoxa10 4833412C05Rik Zfp560 Abca3 Tex48 Drd1 Slc61a1 Ppif Ndufb10 Thrb Myo1h Pipox Txnrd2 Bbs10 Cmya5 Mif4gd Tpcn2 Rpl26 Abr Aven Tmem238
Dhx8 Coro2a Ywhah Enc1 Peak1 Ptpn9 Icam4 4930503O07Rik Mrps33 Ankrd13d Radil B230217O12Rik Synj2 Zfp592 Mus81 Synm H4c6 Rasgef1b Zfp747 Tmem201 Cux1 Mlst8 Btbd17 Map2k7 Nfkb2
Tmem67 Rrm2 Afap1l2 Icosl Pced1a Map7 Vti1b Rab12 Meltf Vps36 D630045J12Rik 2810442N19Rik Prss32 Ubqln4 Phldb2 Matcap2 Pagr1a Adamts17 Cenpb Sys1 Ino80dos Gclm Tor1aip1 Smim12 Fam98b
Kcnk13 Slc46a3 Zbtb34 Ep400 Sycp2 Fbxo17 Pafah1b3 Psmc6 Capn5 Slc48a1 Polr2c Cdk14 Mfhas1 Gab1 Pcdhga5 Cyb561d1 P4ha1 Mthfd2 Mios 9930014A18Rik Lnx2 Avpr1a Prr13 Nectin2 Sars2
Taf15 Tsc22d3 Tstd3 Tcea2 Adprs Pcdhga12 Gata3un Plagl2 Serpinb6b 1700113H08Rik Rbm17 Nr2c1 Slc35e4 Pparg Vps18 Ablim3 Slc47a2 Apoo-ps Tyw3 Adamts7 Pigo Dnttip2 Gstp1 Ttc34 Uchl5
Retreg2 Zdhhc1 Rnf11 Mfsd6l Mir1932 Dnmbp Kcnh1 Itgb4 AK010878 Phkg1 Slc16a10 Zfp113 Cpne2 Ap3s1 Gle1 Grpr Glipr2 Pou5f2 Epb41l4aos Nkiras2 Snhg7 Scg2 Cog3
